Disease: peroxisome biogenesis disorder 11A
Species: Rattus norvegicus
Database: Rat Genome Database disease ontology annotations
Description: A Zellweger syndrome that has material basis in homozygous mutation in the PEX13 gene on chromosome 2p15.
Identifier: DOID:0080485
Synonyms: PBD11A; peroxisome biogenesis disorder 11A (Zellweger)
Parent terms: is a peroxisomal biogenesis disorder; is a Zellweger syndrome
Evidence codes: ISO sequence orthology

Genes annotated directly (1):
- Pex13 (peroxisomal biogenesis factor 13): ISO from OMIM; ISO from ClinVar PMID:10332040
